# Rimcazole

Organism: Homo sapiens
Source: DSigDB
Evidence: ChEMBL activity

Targets (5):
- TP53 (tumor protein p53): Potency 25118.9 nM
- CYP2C9 (cytochrome P450 family 2 subfamily C member 9): AC50 12589.2 nM; Potency 12589.3 nM
- CYP1A2 (cytochrome P450 family 1 subfamily A member 2): AC50 794.33 nM
- CYP3A4 (cytochrome P450 family 3 subfamily A member 4): AC50 7943.28 nM; Potency 7943.3 nM
- CYP2C19 (cytochrome P450 family 2 subfamily C member 19): AC50 3162.28 nM; Potency 3162.3 nM
